Organism: Homo sapiens
Source: miEAA, miRWalk GO mature

microRNAs (111):
hsa-let-7a-5p, hsa-let-7b-5p, hsa-let-7c, hsa-let-7c-5p, hsa-let-7d-5p, hsa-let-7f-5p, hsa-miR-1-3p, hsa-miR-101-3p, hsa-miR-103a-3p, hsa-miR-106b-5p, hsa-miR-107, hsa-miR-10a-5p, hsa-miR-10b-5p, hsa-miR-1180-3p, hsa-miR-1226-3p, hsa-miR-124-3p, hsa-miR-125b-5p, hsa-miR-126-3p, hsa-miR-128-3p, hsa-miR-1296-5p, hsa-miR-130b-3p, hsa-miR-132-3p, hsa-miR-135a-5p, hsa-miR-135b-5p, hsa-miR-136-5p,
hsa-miR-140-5p, hsa-miR-142-3p, hsa-miR-143-3p, hsa-miR-148a-3p, hsa-miR-151a-5p, hsa-miR-153-3p, hsa-miR-155-5p, hsa-miR-15a-5p, hsa-miR-15b-5p, hsa-miR-16-5p, hsa-miR-17-5p, hsa-miR-181a-5p, hsa-miR-181b-5p, hsa-miR-181c-5p, hsa-miR-181d-5p, hsa-miR-182-5p, hsa-miR-183-5p, hsa-miR-185-5p, hsa-miR-186-5p, hsa-miR-18a-5p, hsa-miR-192-5p, hsa-miR-193b-3p, hsa-miR-193b-5p, hsa-miR-195-5p, hsa-miR-196b-5p,
hsa-miR-197-3p, hsa-miR-199b-5p, hsa-miR-19a-3p, hsa-miR-19b-3p, hsa-miR-200a-3p, hsa-miR-200b-3p, hsa-miR-200c-3p, hsa-miR-204-5p, hsa-miR-20a-5p, hsa-miR-21-5p, hsa-miR-210-3p, hsa-miR-214-3p, hsa-miR-215-5p, hsa-miR-221-3p, hsa-miR-222-3p, hsa-miR-23a-3p, hsa-miR-23b-3p, hsa-miR-24-2-5p, hsa-miR-24-3p, hsa-miR-25-3p, hsa-miR-26b-5p, hsa-miR-27a-3p, hsa-miR-296-3p, hsa-miR-296-5p, hsa-miR-29a-3p,
hsa-miR-29b-3p, hsa-miR-29c-3p, hsa-miR-30a-5p, hsa-miR-32-5p, hsa-miR-320a-3p, hsa-miR-324-3p, hsa-miR-328-3p, hsa-miR-331-3p, hsa-miR-335-5p, hsa-miR-340-5p, hsa-miR-34a-5p, hsa-miR-34b-3p, hsa-miR-34b-5p, hsa-miR-34c-5p, hsa-miR-365a-3p, hsa-miR-375-3p, hsa-miR-377-3p, hsa-miR-378a-3p, hsa-miR-425-5p, hsa-miR-429, hsa-miR-449a, hsa-miR-451a, hsa-miR-484, hsa-miR-494-3p, hsa-miR-524-5p,
hsa-miR-532-3p, hsa-miR-562, hsa-miR-590-3p, hsa-miR-615-3p, hsa-miR-630, hsa-miR-7-5p, hsa-miR-744-5p, hsa-miR-92a-3p, hsa-miR-96-5p, hsa-miR-98-5p, hsa-miR-99b-5p

microRNA set: GO0048538 thymus development
